Organism: Gallus gallus
Source: Gene Ontology annotations
Aspect: biological process
Evidence codes: IBA biological aspect of ancestor; IEA electronic annotation

Genes annotated directly (3):
- ADAR (adenosine deaminase, RNA specific): involved in, IEA
- EIF2AK2 (eukaryotic translation initiation factor 2 alpha kinase 2): involved in, IEA
- A0A8V0ZER3: involved in, IBA

Further genes annotated to more specific terms (4):
- PDE12 (phosphodiesterase 12)
- TROVE2 (TROVE domain family member 2)
- GAS6 (growth arrest specific 6)
- GATA3 (GATA binding protein 3)

GO term: response to interferon-alpha
Any process that results in a change in state or activity of a cell or an organism (in terms of movement, secretion, enzyme production, gene expression, etc.) as a result of an interferon-alpha stimulus. Interferon-alpha is a type I interferon.
Identifier: GO:0035455
Synonyms: response to leukocyte interferon; response to lymphoblast interferon; response to lymphoblastoid interferon
Parent terms: is a response to cytokine
Child terms with annotated genes: cellular response to interferon-alpha (4)
